microRNA set: negative regulation of matrix metallopeptidase secretion (GO:1904465)
Species: Mus musculus
Database: miEAA, GO Annotations indirect mature

microRNAs (4):
mmu-miR-185-5p, mmu-miR-324-3p, mmu-miR-3473a, mmu-miR-882
